Mild Cognitive Impairment
Homo sapiens, miEAA, HMDD precursor

microRNAs (9):
- hsa-mir-874
- hsa-mir-132
- hsa-mir-323a
- hsa-mir-134
- hsa-mir-370
- hsa-mir-206
- hsa-mir-382
- hsa-mir-491
- hsa-mir-192
